Organism: Caenorhabditis elegans
Source: WormBase phenotype annotations

Genes whose perturbation gives this phenotype (30):
- aaim-1 (Protein aaim-1): (allele) WBPaper00032335
- avr-14 (Ig-like domain-containing protein;Neurotransmitter-gated ion-channel ligand-binding domain-containing protein): (allele) WBPaper00032335
- avr-15 (Ig-like domain-containing protein;Neurotransmitter-gated ion-channel transmembrane domain-containing protein): (allele) WBPaper00032335
- bas-1 (Aromatic-L-amino-acid decarboxylase): (allele) WBPaper00032335
- basl-1 (Aromatic-L-amino-acid decarboxylase): (allele) WBPaper00032335
- cat-1 (Major facilitator superfamily (MFS) profile domain-containing protein): (allele) WBPaper00032335
- cat-2 (Biopterin-dependent aromatic amino acid hydroxylase family profile domain-containing protein;Tyrosine 3-monooxygenase): (allele) WBPaper00032335
- cat-4 (GTP cyclohydrolase 1): (allele) WBPaper00032335
- dat-1 (Sodium-dependent dopamine transporter): (allele) WBPaper00032335
- dop-1 (Dopamine receptor 1): (allele) WBPaper00032335
- dop-2 (Dopamine receptor 2): (allele) WBPaper00032335
- dop-3 (Dopamine receptor 3): (allele) WBPaper00032335
- eat-4 (Major facilitator superfamily (MFS) profile domain-containing protein;putative vesicular glutamate transporter eat-4): (allele) WBPaper00032335
- glr-1 (Glutamate receptor 1): (allele) WBPaper00032335
- glr-2 (Glutamate receptor 2): (allele) WBPaper00032335
- gpc-1 (Guanine nucleotide-binding protein subunit gamma): (allele) WBPaper00032335
- hpo-8 (Very-long-chain (3R)-3-hydroxyacyl-CoA dehydratase hpo-8): (allele) WBPaper00041683
- lgc-54 (Ligand-Gated ion Channel): (allele) WBPaper00041683
- mod-1 (Serotonin-gated chloride channel mod-1): (allele) WBPaper00032335
- mod-5 (Transporter): (allele) WBPaper00032335
- nmr-1 (LITAF domain-containing protein): (allele) WBPaper00032335
- ntc-1 (Nematocin): (allele) WBPaper00041683
- ntr-1 (G-protein coupled receptors family 1 profile domain-containing protein;Nematocin receptor 1): (allele) WBPaper00041683
- odr-3 (Guanine nucleotide-binding protein alpha-17 subunit): (allele) WBPaper00032335
- scc-2 (Nipped-B-like protein scc-2): (allele) WBPaper00032335
- ser-1 (G-protein coupled receptors family 1 profile domain-containing protein): (allele) WBPaper00032335
- sls-2.5 (ncRNA): (allele) WBPaper00032335
- tph-1 (Biopterin-dependent aromatic amino acid hydroxylase family profile domain-containing protein): (allele) WBPaper00032335
- vps-54 (Vacuolar protein sorting-associated protein 54): (allele) WBPaper00032335
- ZK1290.18 (ncRNA): (allele) WBPaper00032335

Further genes annotated to more specific terms (18):
- 21ur-5298 (ncRNA)
- ins-1 (Insulin-like peptide INSL5)
- Y18D10A.28 (ncRNA)
- osm-9 (Ion transport domain-containing protein)
- nhx-5 (Sodium/hydrogen exchanger)
- cln-3.2 (Battenin)
- pbo-4 (Na(+)/H(+) exchanger protein 7)
- sprr-2 (Sex peptide receptor-related protein 2)
- dhs-1 (Retinol dehydrogenase 12-like)
- hlh-17 (Helix-loop-helix protein 17)
- mihp-1 (MIP-1-5)
- age-1 (Phosphatidylinositol 3-kinase age-1)
- pdk-1 (3-phosphoinositide-dependent protein kinase 1)
- nhx-8 (Sodium/hydrogen exchanger)
- akt-1 (Serine/threonine-protein kinase akt-1)
- adp-1
- apl-1 (Amyloid-beta-like protein)
- daf-2 (Insulin-like receptor subunit beta;Protein kinase domain-containing protein;receptor protein-tyrosine kinase)

Phenotype: aqueous adaptation defective
Animals do not exhibit characteristic desensitization to a water-soluble chemo-attractive signal in a time-concentration dependent and reversible manner compared to control.
Identifier: WBPhenotype:0001444
Parent terms: is a aqueous chemosensory response variant
Child terms with annotated genes: sodium acetate adaptation defective (4); sodium chloride adaptation defective (13); ammonium chloride adaptation defective (3); enhanced taste aversion defective (11)
